heme catabolic process
Homo sapiens, Gene Ontology annotations

The chemical reactions and pathways resulting in the breakdown of heme, any compound of iron complexed in a porphyrin (tetrapyrrole) ring.

Identifier: GO:0042167
Synonyms: haem catabolic process; haem catabolism; heme breakdown; heme catabolism; heme degradation
Parent terms: is a porphyrin-containing compound catabolic process; is a heme metabolic process; is a pigment catabolic process
Aspect: biological process
Evidence codes: IBA biological aspect of ancestor; IDA direct assay; IEA electronic annotation; IMP mutant phenotype; NAS non-traceable author statement; TAS traceable author statement

Genes annotated directly (11):
- ABCC2 (ATP binding cassette subfamily C member 2): involved in, IMP PMID:10421658; TAS; IEA
- AMBP (alpha-1-microglobulin/bikunin precursor): involved in, NAS PMID:11877257
- BLVRA (biliverdin reductase A): involved in, IDA PMID:10858451; IEA
- BLVRB (biliverdin reductase B): involved in, IDA PMID:10858451; IDA PMID:7929092
- HMOX1 (heme oxygenase 1): involved in, IDA PMID:17915953; IDA PMID:7703255; IBA; IEA
- HMOX2 (heme oxygenase 2): involved in, IBA
- SLCO1B1 (solute carrier organic anion transporter family member 1B1): involved in, TAS; IEA
- SLCO1B3 (solute carrier organic anion transporter family member 1B3): involved in, TAS; IEA
- SLCO1B3-SLCO1B7 (SLCO1B3-SLCO1B7 readthrough): involved in, IEA
- SLCO1B7 (solute carrier organic anion transporter family member 1B7 (putative)): involved in, IEA
- UGT1A1 (UDP glucuronosyltransferase family 1 member A1): involved in, IDA PMID:18004206; IEA

Genes annotated directly: involved in, TAS (6):
ABCC1, ALB, FABP1, GSTA1, SLCO2B1, UGT1A4
